# positive regulation of endothelial cell differentiation (GO:0045603)

Organism: Rattus norvegicus
Source: miEAA, GO Annotations indirect mature

microRNAs (3):
rno-miR-34a-3p rno-miR-200a-3p rno-miR-34a-5p
